Organism: Mus musculus
Source: TFLink, small-scale evidence

Targets (28):
- Ampd1 (adenosine monophosphate deaminase 1): chromatin immunoprecipitation assay, inferred by curator [GTRD, TRRUST]; PMID 29087512, 27924024, 26101156
- Bglap (bone gamma carboxyglutamate protein): inferred by curator [TRRUST]; PMID 21652706, 29087512
- Bglap2 (bone gamma-carboxyglutamate protein 2): inferred by curator [TRRUST]; PMID 21652706, 29087512
- Calr (calreticulin): chromatin immunoprecipitation assay, inferred by curator [GTRD, TRRUST]; PMID 27924024, 29087512, 15998798
- Capn2 (calpain 2): chromatin immunoprecipitation assay, inferred by curator [GTRD, TRRUST]; PMID 12559913, 29087512, 27924024
- Ckm (creatine kinase, muscle): inferred by curator [TRRUST]; PMID 15040454, 29087512
- Des (desmin): chromatin immunoprecipitation assay, inferred by curator [GTRD, ORegAnno, TRRUST]; PMID 8062833, 29087512, 26578589, 27924024
- Dlx5 (distal-less homeobox 5): inferred by curator [TRRUST]; PMID 17420000, 29087512
- Dlx6 (distal-less homeobox 6): chromatin immunoprecipitation assay, inferred by curator [GTRD, TRRUST]; PMID 17420000, 29087512, 27924024
- Frzb (frizzled-related protein): inferred by curator [TRRUST]; PMID 22161640, 29087512
- Hand2 (heart and neural crest derivatives expressed 2): inferred by curator [TRRUST]; PMID 17420000, 29087512
- Hdac4 (histone deacetylase 4): chromatin immunoprecipitation assay, inferred by curator [GTRD, TRRUST]; PMID 29087512, 17373667, 27924024
- Il10 (interleukin 10): inferred by curator [TRRUST]; PMID 21454555, 29087512
- Il1rn (interleukin 1 receptor antagonist): inferred by curator [TRRUST]; PMID 21454555, 29087512
- Jun (Jun proto-oncogene, AP-1 transcription factor subunit): chromatin immunoprecipitation assay, inferred by curator [GTRD, TRRUST]; PMID 9252389, 29087512, 27924024
- Myh1 (myosin, heavy polypeptide 1, skeletal muscle, adult): inferred by curator [TRRUST]; PMID 17210568, 29087512
- Myh4 (myosin, heavy polypeptide 4, skeletal muscle): chromatin immunoprecipitation assay, inferred by curator [GTRD, TRRUST]; PMID 29087512, 27924024, 9614136
- Myog (myogenin): inferred by curator [TRRUST]; PMID 10548518, 29087512, 15546868
- Myom1 (myomesin 1): chromatin immunoprecipitation assay, inferred by curator [GTRD, TRRUST]; PMID 17875930, 29087512, 27924024
- Myom2 (myomesin 2): inferred by curator [TRRUST]; chromatin immunoprecipitation assay, inferred by curator [GTRD, TRRUST]; PMID 17875930, 29087512, 27924024
- Myom3 (myomesin family, member 3): inferred by curator [TRRUST]; PMID 17875930, 29087512
- Myoz2 (myozenin 2): chromatin immunoprecipitation assay, inferred by curator [GTRD, TRRUST]; PMID 29087512, 17341303, 27924024
- Rgr (retinal G protein coupled receptor): inferred by curator [TRRUST]; PMID 21715356, 29087512
- Rho (rhodopsin): inferred by curator [TRRUST]; PMID 21715356, 29087512
- Runx2 (runt related transcription factor 2): chromatin immunoprecipitation assay, inferred by curator [GTRD, TRRUST]; PMID 21652706, 29087512, 27924024
- Sfrp2 (secreted frizzled-related protein 2): inferred by curator [TRRUST]; PMID 22161640, 29087512
- Socs2 (suppressor of cytokine signaling 2): chromatin immunoprecipitation assay, inferred by curator [GTRD, TRRUST]; PMID 25858143, 29087512, 27924024
- Sp7 (Sp7 transcription factor 7): inferred by curator [TRRUST]; PMID 21652706, 29087512

Transcription factor: Mef2c (myocyte enhancer factor 2C)
